cellular response to interleukin-8
Gallus gallus, Gene Ontology annotations

Any process that results in a change in state or activity of a cell (in terms of movement, secretion, enzyme production, gene expression, etc.) as a result of an interleukin-8 stimulus.

Identifier: GO:0098759
Synonyms: cellular response to IL-8
Parent terms: is a cellular response to cytokine stimulus; is a response to interleukin-8
Child terms with annotated genes: interleukin-8-mediated signaling pathway (2)
Aspect: biological process
Evidence codes: ISS sequence or structural similarity

Genes annotated directly (1):
- EGR1 (early growth response 1): involved in, ISS PMID:9501495

Further genes annotated to more specific terms (2):
GNAI1, RAF1
